microRNA set: mmu00051 Fructose and mannose metabolism
Species: Mus musculus
Database: miEAA, miRWalk Pathways mature

microRNAs (13):
mmu-miR-34b-5p, mmu-miR-15a-5p, mmu-miR-26a-5p, mmu-miR-136-5p, mmu-miR-190a-5p, mmu-miR-149-5p, mmu-miR-122-5p, mmu-miR-181b-5p, mmu-miR-541-5p, mmu-miR-297a-5p, mmu-miR-30e-5p, mmu-miR-301b-3p, mmu-miR-324-3p
